Organism: Caenorhabditis elegans
Source: Alliance of Genome Resources disease annotations
Evidence codes: IEA electronic annotation

Associated genes (2):
- nac-3 (Sodium-dependent high-affinity dicarboxylate transporter 3): implicated via orthology, IEA based on SLC13A1 (Hsa)
- nac-1 (Sodium-dependent low-affinity dicarboxylate transporter 1): implicated via orthology, IEA based on SLC13A1 (Hsa)

Disease: hyposulfatemia with skeletal dysplasia
An inherited metabolic disorder characterized by reduced plasma sulfate levels, increased urinary sulfate excretion, and skeletal dysplasia, including proportionate short stature, epiphyseal abnormalities and metaphyseal flaring, and vertebral irregularities with kyphosis, lordosis, or scoliosis that has material basis in homozygous or compound heterozygous mutation in the SLC13A gene on chromosome 7q31.
Identifier: DOID:0070795
Synonyms: HSSD
Parent terms: is a autosomal recessive disease; is a spondyloepimetaphyseal dysplasia; is a inherited metabolic disorder
